Gene list: TG(18:2(9Z,12Z)/20:1(11Z)/20:4(8Z,11Z,14Z,17Z))
Species: Homo sapiens
Database: Harmonizome dataset HMDB Metabolites of Enzymes
Link: http://www.hmdb.ca/metabolites/HMDB52571
Set type: metabolite
Association: protein-metabolite associations by manual literature curation
Measurement: association by literature curation

Genes (34):
- CPT2 (carnitine palmitoyltransferase 2)
- MGLL (monoglyceride lipase)
- LIPF (lipase F, gastric type)
- LIPA (lipase A, lysosomal acid type)
- APOB (apolipoprotein B)
- P4HB (prolyl 4-hydroxylase subunit beta)
- CPT1A (carnitine palmitoyltransferase 1A)
- PNPLA3 (patatin like domain 3, 1-acylglycerol-3-phosphate O-acyltransferase)
- CD36 (CD36 molecule (CD36 blood group))
- APOA5 (apolipoprotein A5)
- APOA4 (apolipoprotein A4)
- DGAT2 (diacylglycerol O-acyltransferase 2)
- PNPLA4 (patatin like domain 4, phospholipase and triacylglycerol lipase)
- MOGAT1 (monoacylglycerol O-acyltransferase 1)
- LIPE (lipase E, hormone sensitive type)
- PNLIPRP1 (pancreatic lipase related protein 1)
- MTTP (microsomal triglyceride transfer protein)
- LIPC (lipase C, hepatic type)
- CEL (carboxyl ester lipase)
- LIPG (lipase G, endothelial type)
- PNLIP (pancreatic lipase)
- APOC3 (apolipoprotein C3)
- DGAT1 (diacylglycerol O-acyltransferase 1)
- APOA1 (apolipoprotein A1)
- CES1 (carboxylesterase 1)
- CETP (cholesteryl ester transfer protein)
- MOGAT3 (monoacylglycerol O-acyltransferase 3)
- LPL (lipoprotein lipase)
- PNLIPRP2 (pancreatic lipase related protein 2 (gene/pseudogene))
- SLC27A1 (solute carrier family 27 member 1)
- MOGAT2 (monoacylglycerol O-acyltransferase 2)
- CPT1B (carnitine palmitoyltransferase 1B)
- APOE (apolipoprotein E)
- PLB1 (phospholipase B1)
